# chloride ion homeostasis

Organism: Danio rerio
Source: Gene Ontology annotations
Aspect: biological process
Evidence codes: IMP mutant phenotype

Any process involved in the maintenance of an internal steady state of chloride ions within an organism or cell.

Genes annotated directly (2):
- calca (calcitonin related polypeptide alpha): acts upstream of or within, IMP PMID:27306053
- slc12a10.2 (solute carrier family 12 member 10, tandem duplicate 2): acts upstream of or within, IMP PMID:19279294

Identifier: GO:0055064
Parent terms: is a monoatomic anion homeostasis; is a inorganic ion homeostasis
